# behavioral response to pain

Organism: Sus scrofa
Source: Gene Ontology annotations
Aspect: biological process
Evidence codes: IBA biological aspect of ancestor; IEA electronic annotation

Any process that results in a change in the behavior of an organism as a result of a pain stimulus. Pain stimuli cause activation of nociceptors, peripheral receptors for pain, include receptors which are sensitive to painful mechanical stimuli, extreme heat or cold, and chemical stimuli.

Genes annotated directly (1):
- LPAR5 (lysophosphatidic acid receptor 5): involved in, IBA

Genes annotated directly: involved in, IEA (4):
- SLC45A4 (solute carrier family 45 member 4)
- SCN11A (sodium voltage-gated channel alpha subunit 11)
- MTOR (mechanistic target of rapamycin kinase)
- SCN10A (sodium voltage-gated channel alpha subunit 10)

Identifier: GO:0048266
Synonyms: behavioural response to pain
Parent terms: is a behavior; is a response to pain
Child terms with annotated genes: behavioral response to chemical pain (1)
